Disease: Disseminated Malignant Neoplasm
Species: Homo sapiens
Database: DisGeNET, all sources
UMLS: C0346957
Class: Neoplastic Process

Score 0.1 to 0.3 (1):
- ERBB2 (erb-b2 receptor tyrosine kinase 2)

Score below 0.1, mostly text-mined (231):
EGFR TP53 BCL2 IL2 SLC5A5 TNF CD274 KRT20 AKT1 KRAS SPP1 YAP1 ACTB ESR1 MTOR IFNG CXCL8 PAEP PDCD1 PTGS2 PTHLH CXCL12 STAT3 VEGFA VIM
DKK1 PLA2G15 ACSS2 ACCS BATF2 COPD HAGLR PARP1 AGER ALB ALK KLK3 AR ARHGDIB ARSA ATM AXL BMPR1A BSG BTG1 RUNX2 CD19 CD44 CDC20 CDC42
CDKN1A CDKN2A CEACAM5 CHEK1 COL11A2 KLF6 MAPK14 CTAG1B CTLA4 CTNNB1 CTSL CYP19A1 DDX3X TIMM8A CYB5R3 DIO3 DPP4 ESR2 EYA2 FBLN1 FOXC2 FOXO1 FOXO3 FLT1 FSHR
FTH1 FZD2 B4GALNT1 GLB1 GPR12 GSTM3 GSTP1 NRG1 HLA-A AGFG1 HSPB1 HSPB2 HSP90AA1 TNC ICAM1 IL2RB IL6 ILK CD82 KCNMA1 KISS1 KRT6A KRT8 KRT19 STMN1
LDHB LGALS3 LGALS3BP EPCAM SMAD2 SMAD3 SMAD4 SCGB2A2 MMP2 ALDH6A1 MSMB MT-CO2 MUC4 NAP1L1 CEACAM6 NEDD9 NME1 NTRK1 PAX3 PCSK1 PDGFRA PGF PHB1 PLRG1 PODXL
PPARD PPP1R3A PPP2R1A PSPN PSPH PTEN RAB5A MOK REG1A RET ROS1 RPS6KA3 S100A2 S100A6 MAP2K4 SRSF5 SRSF6 PMEL SNAI1 SNCG SOX2 STXBP3 TRBV20OR9-2 TEK TERF2
TGFBR2 TGM2 TP73 TWIST1 WARS1 XBP1 TRIM25 PTP4A1 BTG2 CXCR4 FZD5 PSCA FZD1 DLK1 NRP1 PROM1 MTMR3 HSPB3 TM4SF5 LGI1 NAPSA TBPL1 ABCG1 NUAK1 ATP2C2
ACOT8 ACTR1B RIDA NCKAP1 CBX1 IL24 TRIM31 ADAMTS13 IL1RAPL1 USP22 ICMT SLC39A14 NOC2L RGS22 FBXO4 SETD2 CERS2 MLXIPL ANGPTL4 LEF1 TRPV2 TRMO SOX18 TRPM4 MFF
CBX8 OPRPN RHBDF1 AZI2 RIOX1 GRHL2 NAA25 ARHGAP24 IL33 MYOCD BPIFA2 PIKFYVE CTAG1A TAB3 LIAT1 LINC01194 MIR10B MIR122 MIR139 MIR144 MIR182 MIR214 MIR34A MIR338 MIR491
MIR92B DNLZ CCAT2 TP53COR1 MTCO2P12 H3P10
